Goblet cell, Colon
Homo sapiens, CellMarker 2.0

Cell Ontology: CL:0000160
Papers: Single-cell transcriptome analysis reveals differential nutrient absorption functions in human intestine. The Journal of experimental medicine 2019 (PMID 31753849) | Decreased Colonic Activin Receptor-Like Kinase 1 Disrupts Epithelial Barrier Integrity in Patients With Crohn's Disease. Cellular and molecular gastroenterology and hepatology 2020 (PMID 32561494) | Automated quality control and cell identification of droplet-based single-cell data using dropkick. Genome research 2021 (PMID 33837131) | Single-Cell Analysis Reveals Unexpected Cellular Changes and Transposon Expression Signatures in the Colonic Epithelium of Treatment-Naive Adult Crohn's Disease Patients. Cellular and molecular gastroenterology and hepatology 2022 (PMID 35158099)
Tissue: Colon
Condition: normal

Marker genes (9):
- FFAR4 (free fatty acid receptor 4): experiment (PMID 31753849)
- CLCA1 (chloride channel accessory 1): experiment (PMID 31753849)
- CA1 (carbonic anhydrase 1): reported as Car1; experiment (PMID 33837131)
- SPINK4 (serine peptidase inhibitor Kazal type 4): experiment (PMID 31753849)
- TFF1 (trefoil factor 1): experiment (PMID 35158099)
- ZG16 (zymogen granule protein 16): experiment (PMID 31753849)
- MUC2 (mucin 2, oligomeric mucus/gel-forming): experiment (PMID 33837131)
- MUC4 (mucin 4, cell surface associated): experiment (PMID 35158099)
- TFF3 (trefoil factor 3): experiment (PMID 31753849)
